microRNA set: NONMMUG045632
Species: Mus musculus
Database: miEAA, NPInter mature

microRNAs (2):
mmu-miR-423-3p, mmu-miR-185-5p
